Organism: Homo sapiens
Source: Rat Genome Database Pathway Ontology annotations
Evidence codes: TAS traceable author statement

Genes annotated directly (16):
- BDKRB1 (bradykinin receptor B1): TAS PMID:16177542
- XPNPEP1 (X-prolyl aminopeptidase 1): TAS PMID:16177542
- MME (membrane metalloendopeptidase): TAS PMID:16177542
- CPN1 (carboxypeptidase N subunit 1): TAS PMID:16177542
- BDKRB2 (bradykinin receptor B2): TAS PMID:16177542
- SERPING1 (serpin family G member 1): TAS PMID:16177542
- SERPINA4 (serpin family A member 4): TAS PMID:16177542
- KNG1 (kininogen 1): TAS PMID:16177542
- A2M (alpha-2-macroglobulin): TAS PMID:16177542
- ACE (angiotensin I converting enzyme): TAS PMID:16177542
- F12 (coagulation factor XII): TAS PMID:16177542
- KLK1 (kallikrein 1): TAS PMID:16177542
- KLKB1 (kallikrein B1): TAS PMID:16177542; TAS PMID:18396440
- PRCP (prolylcarboxypeptidase): TAS PMID:18396440
- CPM (carboxypeptidase M): TAS PMID:16177542
- XPNPEP2 (X-prolyl aminopeptidase 2): TAS PMID:16177542

Further genes annotated to more specific terms (3):
- ARRB1 (arrestin beta 1)
- ARRB2 (arrestin beta 2)
- GRK4 (G protein-coupled receptor kinase 4)

Pathway: kallikrein-kinin cascade pathway
The kallikrein-kinin system (KKS) cascade generates several bioactive kinins with roles in vasodilation, release of inflammatory mediators and stimulation of sensory neurons. Kinins also play a role in the renal handling of sodium and water metabolism. In the latter case, the system parallels renin-angiotensin (RAS); the two systems can cross-talk.
Identifier: PW:0000526
Parent terms: is a signaling pathway pertinent to immunity; is a sensory system signaling pathway; is a peptide and protein metabolic pathway; part of cardiovascular system homeostasis pathway
Child terms with annotated genes: kinin signaling pathway (6)
